# pulmonary arteriovenous malformation

Organism: Homo sapiens
Source: GenCC gene-disease validity submissions

Genes (1):
- CIAO3 (cytosolic iron-sulfur assembly component 3): limited (autosomal recessive, Illumina) PMID:27835862

Identifier: MONDO:0009930
